chylomicron retention disease
Homo sapiens, DISEASES (Jensen lab), knowledge channel; confidence from 1 to 5

A lipid metabolism disorder characterized by malnutrition, failure to thrive, growth failure, vitamin E deficiency and the absence of chylomicrons and apolipoprotein B48 post-prandially. It has an autosomal recessive inheritance pattern and has material basis in mutations in the SAR1B gene on chromosome 5q31.1.

Identifier: DOID:0060357
Synonyms: ANDD; Anderson disease; Anderson syndrome; CMRD; hypobetalipoproteinemia with accumulation of apolipoprotein B-like protein in intestinal cells; lipid transport defect of intestine
Parent terms: is a hypobetalipoproteinemia; is a Malabsorption Syndromes

Genes annotated directly (1):
- SAR1B (secretion associated Ras related GTPase 1B): confidence 5, MedlinePlus
